Organism: Drosophila melanogaster
Source: Alliance of Genome Resources disease annotations
Evidence codes: IEA electronic annotation

Associated genes (1):
- zip (zipper): implicated via orthology, IEA based on MYH9 (Hsa)

Disease: Alport syndrome 3A
An Alport syndrome that has material basis in heterozygous mutation in the COL4A3 gene.
Identifier: DOID:0110032
Synonyms: ALPORT SYNDROME, AUTOSOMAL-DOMINANT; ATS3A; AUTOSOMAL DOMINANT ALPORT SYNDROME; autosomal dominant Alport syndrome 3A; renal failure, and sensorineural hearing loss
Parent terms: is a autosomal dominant disease; is a Alport syndrome
